# hyaluronan biosynthetic process

Organism: Mus musculus
Source: Gene Ontology annotations
Aspect: biological process
Evidence codes: IBA biological aspect of ancestor; IDA direct assay; IEA electronic annotation; IMP mutant phenotype; ISO sequence orthology; ISS sequence or structural similarity

The chemical reactions and pathways resulting in the formation of hyaluronan, the naturally occurring anionic form of hyaluronic acid. Hyaluronan is a type of non-sulfated glycosaminoglycan composed of the repeating disaccharide unit beta(1,4)-D-glucuronic acid-beta(1,3)-N-acetyl-D-glucosamine.

Genes annotated directly (6):
- Has2 (hyaluronan synthase 2): involved in, IDA PMID:10455188; IMP PMID:10930438; IDA PMID:8798545; ISS; 3 more
- Has3 (hyaluronan synthase 3): acts upstream of or within, IDA PMID:9060470 | involved in, IDA PMID:10455188; IBA; IEA; ISO
- Has1 (hyaluronan synthase 1): acts upstream of or within, IDA PMID:10617644 | involved in, IDA PMID:10455188; IMP PMID:8626618; IBA; IEA; 1 more
- Ccnd3 (cyclin D3): involved in, ISO
- Abcc5 (ATP-binding cassette, sub-family C member 5): involved in, IMP PMID:17540771; ISO PMID:15345330
- Il1b (interleukin 1 beta): involved in, IEA; ISO

Identifier: GO:0030213
Synonyms: hyaluronan anabolism; hyaluronan biosynthesis; hyaluronan formation; hyaluronan synthesis
Parent terms: is a glycosaminoglycan biosynthetic process; is a hyaluronan metabolic process
